Organism: Danio rerio
Source: Gene Ontology annotations
Aspect: molecular function
Evidence codes: IEA electronic annotation

Genes annotated directly (2):
- cept1a: enables, IEA
- cept1b: enables, IEA

GO term: 1-alkenyl-2-acylglycerol choline phosphotransferase activity
Catalysis of the reaction: 1-alkenyl-2-acylglycerol + CDP-choline = plasmenylcholine + CMP.
Identifier: GO:0047359
Parent terms: is a phosphotransferase activity, for other substituted phosphate groups
